Chromosome 22 ring
Homo sapiens, Enrichr library Rare Diseases AutoRIF ARCHS4 Predictions

Set type: genes associated with a disease
Resource: https://amp.pharm.mssm.edu/geneshot/

Genes (200):
ABCA2, ACAP3, ADAM15, AGAP3, AKT1, AKT1S1, ANAPC2, ANKRD52, AP1B1, AP3D1, APH1A, ARF3, ARFGAP1, ATN1, ATP13A1, ATP13A2, ATXN2L, ATXN7L3, BAG6, BLTP2, BSG, BTBD2, CABIN1, CALM3, CAMTA2,
CAPN1, CAPNS1, CARM1, CCAR2, CDC37, CDC42BPB, CENPB, CEP170B, CHERP, CIC, CIZ1, CLASRP, CLCN7, CLIP2, CLPTM1, CLSTN3, CLUH, CNOT3, CPSF1, CSNK1G2, DAB2IP, DCAF15, DGCR2, DGKZ, DNAJB2,
DNAJC5, DNM2, DVL1, EEF2, EIF4G1, EIF4H, ERF, FAM168B, FBRS, FBXL19, GAA, GAK, GANAB, GDI1, GIT1, GNB1, GNB2, GNL1, GRINA, GSK3A, HCFC1, HNRNPL, HNRNPUL1, IGSF8, INF2,
INPPL1, INTS1, ITPK1, KAT2A, KDM5C, KHSRP, KIFC2, KLC2, KLF16, LENG8, MAPK8IP3, MAZ, MED25, MEGF8, MGRN1, MINK1, MLLT1, MOGS, MTA1, MTSS2, MXD4, NACC1, NACC2, NCOR2, NELFB,
NEURL4, NFE2L1, NOP9, NUCB1, NUMA1, OGFR, PBX2, PCNX3, PFKL, PHRF1, PI4KA, PIEZO1, PIP5K1C, PKD1, PKD1P1, PKN1, PLEKHM2, PNPLA6, POLRMT, PPP1R12C, PPP1R9B, PPP6R1, PPP6R2, PRKCSH, PRPF19,
PRR12, PRRC2A, PRRC2B, PSMD3, PTBP1, PTPA, PTPN23, RAB1B, RAB35, RAB5C, RAI1, RALGDS, RANGAP1, RAVER1, REPIN1, REXO1, RNF187, RNF40, RP11-958N24.1, RPS6KA4, RUSF1, SART1, SBF1, SCAF1, SCRIB,
SCYL1, SDF4, SEC61A1, SEPTIN9, SF1, SF3A2, SGSM2, SH3GLB2, SIN3B, SKI, SLC38A10, SLC4A2, SMG5, SNRNP70, SREBF2, SRRM2, STRN4, SUPT5H, SUPT6H, SYMPK, TAF1C, TAOK2, TBC1D9B, TFE3, TLE5,
TMEM184B, TMEM259, TMEM63B, TMEM94, TNK2, TNPO2, TNRC18, TRAF7, TRIM28, TSC22D4, U2AF2, UBA1, UBTF, UPF1, USF2, USP19, USP5, VARS1, WBP2, XAB2, ZC3H7B, ZDHHC8, ZER1, ZMIZ2, ZNF865
